Organism: Homo sapiens
Source: ChEA3 tissue library, upper GI
Content: genes co-expressed with the factor in samples of this tissue

Co-expressed genes (300):
CSPG4P3Y, CSPG4P4Y, RP11-322N21.2, RP11-179A10.3, FMO7P, RP11-466P24.5, PHKG1P1, CYP4A27P, RP11-807E13.2, RP3-369A17.2, PRYP3, FGFR3P5, RP11-218C23.1, AC015818.6, OR51B5, TRBV7-2, RP11-160C18.4, HMGN2P6, PARP1P2, PPP1R2P6, CTC-312O10.2, RP11-481L19.3, RP11-708J19.3, RP11-192I24.1, CTD-3187F8.12,
AC008694.3, AC004840.8, MICD, SERPINA15P, RP11-1281K21.2, NXF5, CSAG2, LY6L, AC068831.11, RPL32P9, RP11-265D19.6, RP11-550I24.3, ENPP7P7, TREHP1, GS1-600G8.4, AC171558.1, MYBPC2, OR8B10P, RP11-481L19.2, RP11-424E7.6, TSSK1A, HMGN2P36, NIPA2P1, GKN3P, TRPV5,
FAM90A26, AC004837.3, RP11-119H12.5, VENTXP6, API5P2, CTB-60B18.10, GHRHR, BCRP1, AC103563.4, OR14A2, HMGN2P27, RP11-440I14.4, LBX1, IGKJ3, BP-2171C21.5, GOLGA2P2Y, RPS21P1, FAM25C, AC018735.1, RP11-402G3.5, RPL29P23, RP11-12A20.11, RNF126P1, MRGPRX4, CTD-2331H12.5,
CYP2G1P, RP11-100G15.10, RPL23AP63, SPATA20P1, CEACAM20, AKR1C8, UBE2Q2P11, PVALEF, RP11-486O13.5, AC055876.1, HMGN2P47, RP11-727A23.8, IGHJ3, CCND2P1, SNAPC5P1, AC011295.1, RP13-210D15.4, TRGV8, VWFP1, RP11-506K19.1, OR1H1P, TRAJ53, RP13-210D15.9, FAM187B2P, AC007389.1,
PRAC2, DNMT3L, PRSS29P, FAM30B, AC009963.3, SLC6A21P, RP11-231I13.2, TRGV5, CPSF1P1, RP11-192N10.2, AC144568.4, OR6U2P, RP11-15B24.3, RP11-170L3.4, RP5-1065J22.4, HSD3BP5, RP11-275F13.3, OR6F1, PARP4P3, AC003958.1, KRT41P, SIGLEC6, MAFIP, TPBGL, OR3A2,
NBPF4, CALML3, RP11-395A23.1, RP11-23J9.6, NBPF5P, RP11-702H23.2, CDRT15, RP11-403F21.4, AC073464.7, PRSS44P, RP5-1173I20.1, REG3G, GU182352.1, RP11-346M5.1, TSSK2, LA16C-60H5.7, RP11-74M13.5, RP11-331H13.1, FAM90A12, RP11-495P10.4, RSU1P3, AGAP13P, TRPC5OS, SMIM23, RP11-757H14.2,
AC093063.2, KRT73, SIGLEC22P, OR5AH1P, AC114737.3, UBE2L4, PSMB3P2, PCBP2P1, RP11-123K3.4, XIRP1, RP11-645C24.4, TRBV27, RP11-10K17.3, RP11-392E22.5, PPP1R2P1, RP11-690I21.3, RP11-322E11.6, RAB40AL, RP11-58C22.1, ZNF101P2, IGHE, UBE2L2, RBMY2CP, RBMY2DP, WHR1B,
AL450992.6, SNX18P26, RP11-748H22.1, RP11-119F19.4, IFITM4P, RP3-511B24.5, NBPF7P, RP11-96A1.4, TSSK1B, CYP4F23P, AC007272.3, UMOD, RP11-113K21.3, RP11-346J10.2, AC027682.1, IMPA1P1, AC103563.7, AC007228.8, IGHGP, TRGV2, TMSB4XP6, DPPA2P4, RP11-274B21.13, RP11-119D9.4, OR5BT1P,
CTB-161M19.2, RP11-885B4.2, CTD-2285G11.1, OR6E1P, RP11-157L3.6, OR7E28P, ZP3RP, AC083855.5, AC010642.2, AQP2, OR8T1P, CSPG4P13, CH17-478G19.2, C8B, RP11-69H7.2, CCNG2P1, TRAJ54, AC018804.6, RP11-403I13.4, CTD-2313N18.7, HCG22, DDIT4L, IGKJ4, RP11-403P17.5, AC096579.13,
ANTXRL, PGBD4P3, RPL23AP1, GARIN4, HHATL, AP005242.1, RP11-84A14.6, NRN1L, GPR79P, XXBAC-BPG181B23.6, NUP210P3, APCS, PDZK1P1, RNY4P13, SFTA3, DEFB109B, IGKJ1, PRSS51, KRTAP5-2, CCDC179, LDC1P, CLDN34, OR5BA1P, RP11-343C2.9, RP11-763B22.7,
RP11-141C7.5, RP11-848G14.2, RP11-369J21.13, ANKRD20A17P, DUXAP8, CTC-250P20.2, ANTXRLP1, LILRA3, IGKJ2, GCSHP3, CAPN3, TRGV3, RP11-23J9.7, TTN, FAM25BP, SIGLEC17P, ANKRD18CP, SPDYE18, RP11-73B2.6, CICP4, SAA4, RP11-433C9.3, OR5BR1P, BP-2171C21.2, CYP4F25P,
KRT18P60, RP3-465N24.5, SAA2-SAA4, RP11-236F9.2, SYT14P1, GLUD1P6, FDPSP7, BMS1P21, OR5BK1P, RP11-403I13.9, RP11-303G3.6, RP11-55J15.2, CTD-2547E10.6, TUBA3D, TUBA3E, FAM25A, SPTLC1P1, FAM74A3, MT1DP, TP53TG3D, MED28P7, CPO, RP11-404P21.9, KLF17P2, ACOT6

Transcription factor: FERD3L (Fer3 like bHLH transcription factor)
